Organism: Homo sapiens
Source: Harmonizome dataset Reactome Pathways 2024
Set type: pathway
Association: protein-pathway associations from curated pathways
Measurement: association by literature curation

Genes (21):
- AIM2 (absent in melanoma 2)
- APP (amyloid beta precursor protein)
- BCL2 (BCL2 apoptosis regulator)
- BCL2L1 (BCL2 like 1)
- CASP1 (caspase 1)
- HMOX1 (heme oxygenase 1)
- HSP90AB1 (heat shock protein 90 alpha family class B member 1)
- MEFV (MEFV innate immunity regulator, pyrin)
- NFKB1 (nuclear factor kappa B subunit 1)
- NFKB2 (nuclear factor kappa B subunit 2)
- NLRC4 (NLR family CARD domain containing 4)
- NLRP1 (NLR family pyrin domain containing 1)
- NLRP3 (NLR family pyrin domain containing 3)
- P2RX7 (purinergic receptor P2X 7)
- PANX1 (pannexin 1)
- PSTPIP1 (proline-serine-threonine phosphatase interacting protein 1)
- PYCARD (PYD and CARD domain containing)
- RELA (RELA proto-oncogene, NF-kB subunit)
- SUGT1 (SGT1 assembly cochaperone of MIS12 kinetochore complex)
- TXN (thioredoxin)
- TXNIP (thioredoxin interacting protein)

Set: Inflammasomes
Link: https://reactome.org/PathwayBrowser/#/R-HSA-622312
